Organism: Homo sapiens
Source: miEAA, miRBase Seed family mature

microRNAs (1):
hsa-miR-6075

microRNA set: CGGCCCA
